familial hypertrophic cardiomyopathy
Homo sapiens, Rat Genome Database disease ontology annotations

A hypertrophic cardiomyopathy that is characterized by thickening of the heart muscle and has material basis in autosomal dominant inheritance of one or more gene mutations.

Identifier: DOID:0080326
Synonyms: familial asymmetric septal hypertrophy; familial hypertrophic cardiomyopathies; familial ventricular hypertrophy; hereditary ventricular hypertrophies; hereditary ventricular hypertrophy; obstructive asymmetric septal hypertrophy
Parent terms: is a hypertrophic cardiomyopathy; is a genetic disease
Child terms with annotated genes: hypertrophic cardiomyopathy 27 (1); hypertrophic cardiomyopathy 31 (1); hypertrophic cardiomyopathy 29 with polyglucosan bodies (1); atrial hypertrophic cardiomyopathy 30 (1); hypertrophic cardiomyopathy 28 (1); hypertrophic cardiomyopathy 1 (50); hypertrophic cardiomyopathy 2 (6); hypertrophic cardiomyopathy 3 (1); hypertrophic cardiomyopathy 4 (8); hypertrophic cardiomyopathy 6 (1); hypertrophic cardiomyopathy 7 (4); hypertrophic cardiomyopathy 8 (1); hypertrophic cardiomyopathy 9 (5); hypertrophic cardiomyopathy 10 (1); hypertrophic cardiomyopathy 11 (1); hypertrophic cardiomyopathy 12 (2); hypertrophic cardiomyopathy 13 (1); hypertrophic cardiomyopathy 14 (3); hypertrophic cardiomyopathy 15 (1); hypertrophic cardiomyopathy 16 (1); hypertrophic cardiomyopathy 17 (1); hypertrophic cardiomyopathy 18 (1); hypertrophic cardiomyopathy 20 (1); hypertrophic cardiomyopathy 26 (4); hypertrophic cardiomyopathy 25 (3); autosomal dominant nonsyndromic deafness 22 (1); FAMILIAL HYPERTROPHIC CARDIOMYOPATHY 19 (1)
Evidence codes: EXP inferred from experiment; IAGP association of genotype and phenotype; ISO sequence orthology

Genes annotated directly (62):
- MIB1 (MIB E3 ubiquitin protein ligase 1): IAGP from ClinVar
- MYOM1 (myomesin 1): IAGP from ClinVar PMID:25741868; IAGP from ClinVar PMID:28492532
- MYL9 (myosin light chain 9): IAGP PMID:16076902
- MYL2 (myosin light chain 2): EXP from CTD PMID:9241277; IAGP from ClinVar; IAGP from ClinVar PMID:11102452; 6 more
- TPM1 (tropomyosin 1): EXP from CTD PMID:9241277; IAGP from ClinVar PMID:10400910; IAGP from ClinVar PMID:12860912; 2 more
- PKP2 (plakophilin 2): IAGP from ClinVar PMID:19955750; IAGP from ClinVar PMID:20031617; IAGP from ClinVar PMID:22170284; 1 more
- NEXN (nexilin F-actin binding protein): IAGP from ClinVar
- DMD (dystrophin): IAGP from ClinVar PMID:25741868
- TTN (titin): IAGP from ClinVar PMID:25589632; IAGP from ClinVar PMID:25741868
- TNNI3 (troponin I3, cardiac type): EXP from CTD PMID:11801593; IAGP from ClinVar; IAGP from ClinVar PMID:11735257; 4 more
- DSP (desmoplakin): IAGP from ClinVar PMID:18632414; IAGP from ClinVar PMID:24033266; IAGP from ClinVar PMID:25741868
- DSC2 (desmocollin 2): IAGP from ClinVar PMID:25741868
- MYH6 (myosin heavy chain 6): EXP from CTD PMID:11815426; IAGP from ClinVar PMID:15998695; IAGP from ClinVar PMID:20215591; 6 more
- RYR2 (ryanodine receptor 2): IAGP from ClinVar; IAGP from ClinVar PMID:12459180; IAGP from ClinVar PMID:25041964; 2 more
- JUP (junction plakoglobin): IAGP from ClinVar PMID:21859740; IAGP from ClinVar PMID:25741868
- MYOZ2 (myozenin 2): IAGP from ClinVar PMID:25741868
- ACTN2 (actinin alpha 2): IAGP from ClinVar PMID:14567970; IAGP from ClinVar PMID:16199547; IAGP from ClinVar PMID:17097056; 10 more
- EMD (emerin): IAGP from ClinVar PMID:28492532
- CRYAB (crystallin alpha B): IAGP from ClinVar PMID:1560021
- JPH2 (junctophilin 2): IAGP from ClinVar PMID:25500949; IAGP from ClinVar PMID:25741868; IAGP from ClinVar PMID:28492532
- MT-TI (mitochondrially encoded tRNA isoleucine): IAGP from ClinVar PMID:25741868
- PRKAG2 (protein kinase AMP-activated non-catalytic subunit gamma 2): IAGP from ClinVar PMID:24033266; IAGP from ClinVar PMID:25741868; IAGP from ClinVar PMID:28492532
- MYBPC3 (myosin binding protein C3): EXP from CTD PMID:11815426; IAGP from ClinVar; IAGP from ClinVar PMID:11499718; 25 more
- GJD2-DT (GJD2 divergent transcript): IAGP from ClinVar PMID:24033266; IAGP from ClinVar PMID:25741868
- RBM20 (RNA binding motif protein 20): IAGP from ClinVar PMID:25351510; IAGP from ClinVar PMID:25741868; IAGP from ClinVar PMID:28492532
- GLA (galactosidase alpha): IAGP from ClinVar PMID:11668641
- MT-TH (mitochondrially encoded tRNA histidine): IAGP from ClinVar PMID:11038324
- MYL3 (myosin light chain 3): IAGP from ClinVar PMID:16754800; IAGP from ClinVar PMID:27532257
- F5 (coagulation factor V): IAGP from ClinVar PMID:25741868
- CALM3 (calmodulin 3): susceptibility, IAGP PMID:19429631
- MYH7 (myosin heavy chain 7): EXP from CTD PMID:23896226; IAGP from ClinVar PMID:10328076; IAGP from ClinVar PMID:10567705; 18 more
- FLNC-AS1 (FLNC antisense RNA 1): IAGP from ClinVar PMID:25741868
- DTNA (dystrobrevin alpha): IAGP from ClinVar PMID:28492532
- ACTC1 (actin alpha cardiac muscle 1): IAGP from ClinVar PMID:25741868
- SCN5A (sodium voltage-gated channel alpha subunit 5): IAGP from ClinVar PMID:11823453; IAGP from ClinVar PMID:19412328; IAGP from ClinVar PMID:22360817; 3 more
- RAF1 (Raf-1 proto-oncogene, serine/threonine kinase): IAGP from ClinVar PMID:17603482; IAGP from ClinVar PMID:17603483; IAGP from ClinVar PMID:25741868
- TNNT2 (troponin T2, cardiac type): EXP from CTD PMID:12600890; IAGP from ClinVar PMID:10085122; IAGP from ClinVar PMID:10525521; 8 more
- CSRP3 (cysteine and glycine rich protein 3): IAGP from ClinVar PMID:16352453; IAGP from ClinVar PMID:25741868
- SLC25A4 (solute carrier family 25 member 4): IAGP from ClinVar PMID:25741868
- MHRT (myosin heavy chain associated RNA transcript): IAGP from ClinVar PMID:23861362
- TCAP (titin-cap): IAGP from ClinVar PMID:10655062; IAGP from ClinVar PMID:12507422; IAGP from ClinVar PMID:16911908; 10 more
- MYPN (myopalladin): IAGP from ClinVar PMID:25741868
- TRIM63 (tripartite motif containing 63): IAGP from ClinVar PMID:25741868
- NEBL (nebulette): IAGP from ClinVar
- FBXO32 (F-box protein 32): IAGP from ClinVar PMID:25741868
- ILK (integrin linked kinase): IAGP from ClinVar PMID:17576681; IAGP from ClinVar PMID:28492532
- LMNA (lamin A/C): IAGP from ClinVar PMID:12057196; IAGP from ClinVar PMID:17576681; IAGP from ClinVar PMID:25741868
- SCNN1B (sodium channel epithelial 1 subunit beta): IAGP from ClinVar PMID:25741868
- LOC126861898: IAGP from ClinVar PMID:10521296
- NF1 (neurofibromin 1): IAGP from ClinVar PMID:25741868
- PRDM16 (PR/SET domain 16): IAGP from ClinVar PMID:24033266
- TXNRD2 (thioredoxin reductase 2): IAGP from ClinVar PMID:28492532
- LAMA4 (laminin subunit alpha 4): IAGP from ClinVar PMID:23861362; IAGP from ClinVar PMID:24033266; IAGP from ClinVar PMID:28492532
- BAG3 (BAG cochaperone 3): IAGP from ClinVar PMID:25741868
- LOC126861897: IAGP from ClinVar PMID:15483641; IAGP from ClinVar PMID:23861362
- LDB3 (LIM domain binding 3): IAGP from ClinVar PMID:25741868; IAGP from ClinVar PMID:28492532
- TAF10 (TATA-box binding protein associated factor 10): IAGP from ClinVar PMID:25741868; IAGP from ClinVar PMID:28492532
- CTNNA3 (catenin alpha 3): IAGP from ClinVar; IAGP from ClinVar PMID:25741868; IAGP from ClinVar PMID:28492532
- LAMP2 (lysosome associated membrane protein 2): IAGP from ClinVar PMID:28492532
- RPL36A-HNRNPH2 (RPL36A-HNRNPH2 readthrough): IAGP from ClinVar PMID:11668641
- ANKRD1 (ankyrin repeat domain 1): IAGP from ClinVar PMID:28492532
- FHL1 (four and a half LIM domains 1): IAGP from ClinVar PMID:25246303; IAGP from ClinVar PMID:28492532

Further genes annotated to more specific terms (34):
- FRZB (frizzled related protein)
- LOC114827851
- ALPK3 (alpha kinase 3)
- PGAP3 (post-GPI attachment to proteins phospholipase 3)
- FHOD3 (formin homology 2 domain containing 3)
- KCNH2 (potassium voltage-gated channel subfamily H member 2)
- TSC2 (TSC complex subunit 2)
- LZTR1 (leucine zipper like post translational regulator 1)
- TTR (transthyretin)
- CAV3 (caveolin 3)
- PLN (phospholamban)
- HBB (hemoglobin subunit beta)
- NCF1 (neutrophil cytosolic factor 1)
- KLHL24 (kelch like family member 24)
- MYO6 (myosin VI)
- CACNA1C (calcium voltage-gated channel subunit alpha1 C)
- FLNC (filamin C)
- DSG2 (desmoglein 2)
- LOC114827850
- MIR208B (microRNA 208b)
- CALR3 (calreticulin 3)
- CORIN (corin, serine peptidase)
- LOC126806421
- TTN-AS1 (TTN antisense RNA 1)
- LOC129999660
- AARS2 (alanyl-tRNA synthetase 2, mitochondrial)
- BRAF (B-Raf proto-oncogene, serine/threonine kinase)
- GJB3 (gap junction protein beta 3)
- OBSCN (obscurin, cytoskeletal calmodulin and titin-interacting RhoGEF)
- TNNC1 (troponin C1, slow skeletal and cardiac type)
- MYH7B (myosin heavy chain 7B)
- LOC126861896
- VCL (vinculin)
- MYLK2 (myosin light chain kinase 2)
